Organism: Homo sapiens
Source: miEAA, miRPathDB Reactome mature

microRNAs (8):
- hsa-miR-146a-5p
- hsa-miR-146b-5p
- hsa-miR-21-5p
- hsa-miR-2114-5p
- hsa-miR-222-3p
- hsa-miR-548e-5p
- hsa-miR-6760-5p
- hsa-miR-6878-5p

microRNA set: IRAK1 recruits IKK complex
